Organism: Homo sapiens
Source: miEAA, GO Annotations indirect mature

microRNAs (391):
hsa-miR-5688, hsa-miR-4485-5p, hsa-miR-4514, hsa-miR-98-5p, hsa-miR-1271-3p, hsa-miR-450a-2-3p, hsa-miR-6792-3p, hsa-miR-6875-3p, hsa-miR-5585-5p, hsa-miR-6777-3p, hsa-miR-340-3p, hsa-miR-1228-3p, hsa-miR-302a-3p, hsa-miR-2053, hsa-miR-5680, hsa-miR-3925-3p, hsa-miR-3157-5p, hsa-miR-6890-3p, hsa-miR-26a-5p, hsa-miR-544a, hsa-miR-4438, hsa-miR-4761-3p, hsa-miR-548t-3p, hsa-miR-522-3p, hsa-miR-5581-5p,
hsa-miR-130b-3p, hsa-miR-7973, hsa-miR-5695, hsa-miR-362-3p, hsa-miR-4683, hsa-miR-6844, hsa-miR-181a-5p, hsa-miR-557, hsa-miR-1246, hsa-miR-4675, hsa-miR-4670-3p, hsa-miR-663a, hsa-miR-550b-3p, hsa-miR-5685, hsa-miR-499a-3p, hsa-miR-4297, hsa-miR-4271, hsa-miR-4695-3p, hsa-let-7b-5p, hsa-miR-874-3p, hsa-miR-3664-5p, hsa-miR-641, hsa-miR-380-3p, hsa-miR-3663-5p, hsa-miR-3135b,
hsa-miR-185-3p, hsa-miR-548as-3p, hsa-miR-2682-3p, hsa-miR-106b-5p, hsa-miR-92b-3p, hsa-miR-1-3p, hsa-miR-4443, hsa-miR-6794-3p, hsa-miR-26b-5p, hsa-miR-191-5p, hsa-miR-6849-3p, hsa-miR-377-5p, hsa-miR-1306-5p, hsa-miR-4692, hsa-miR-5590-3p, hsa-miR-298, hsa-miR-1304-3p, hsa-miR-195-5p, hsa-miR-193b-3p, hsa-miR-4690-3p, hsa-miR-6829-3p, hsa-miR-6838-5p, hsa-miR-193a-3p, hsa-miR-4253, hsa-miR-585-3p,
hsa-miR-6808-3p, hsa-miR-8485, hsa-miR-7157-5p, hsa-miR-4465, hsa-miR-9-3p, hsa-miR-5000-5p, hsa-miR-4662b, hsa-miR-6741-3p, hsa-miR-514a-5p, hsa-miR-1470, hsa-miR-24-3p, hsa-miR-6895-3p, hsa-miR-320a-3p, hsa-miR-664a-3p, hsa-miR-548ap-3p, hsa-miR-7151-5p, hsa-miR-519b-3p, hsa-miR-3652, hsa-miR-9-5p, hsa-miR-4495, hsa-miR-4643, hsa-miR-16-5p, hsa-miR-494-3p, hsa-miR-6853-5p, hsa-miR-658,
hsa-miR-548ac, hsa-miR-6832-3p, hsa-miR-4310, hsa-miR-6512-3p, hsa-miR-3609, hsa-miR-620, hsa-miR-6867-3p, hsa-miR-199b-5p, hsa-miR-20a-5p, hsa-miR-186-3p, hsa-miR-4468, hsa-miR-6807-5p, hsa-miR-2113, hsa-miR-4287, hsa-miR-519e-5p, hsa-miR-4659b-3p, hsa-miR-379-3p, hsa-miR-93-5p, hsa-miR-4647, hsa-miR-301b-5p, hsa-miR-3183, hsa-miR-548bb-3p, hsa-miR-4772-3p, hsa-miR-6836-3p, hsa-miR-4760-5p,
hsa-miR-4796-3p, hsa-miR-204-5p, hsa-miR-4685-3p, hsa-miR-766-3p, hsa-miR-3613-3p, hsa-miR-31-5p, hsa-miR-4691-3p, hsa-miR-3617-3p, hsa-miR-411-3p, hsa-miR-4262, hsa-miR-4747-3p, hsa-miR-4524a-3p, hsa-miR-5694, hsa-miR-5692a, hsa-miR-556-3p, hsa-miR-6085, hsa-miR-503-5p, hsa-miR-3681-3p, hsa-miR-584-5p, hsa-miR-335-3p, hsa-miR-519c-3p, hsa-miR-6859-3p, hsa-miR-3161, hsa-miR-6731-3p, hsa-miR-590-3p,
hsa-miR-3135a, hsa-miR-17-5p, hsa-miR-3605-5p, hsa-miR-7846-3p, hsa-miR-3944-5p, hsa-miR-548h-3p, hsa-miR-132-3p, hsa-miR-5696, hsa-miR-1255b-5p, hsa-miR-3616-5p, hsa-miR-6883-3p, hsa-miR-143-3p, hsa-miR-4691-5p, hsa-miR-30a-3p, hsa-miR-544b, hsa-miR-130b-5p, hsa-miR-6763-5p, hsa-miR-6499-3p, hsa-miR-143-5p, hsa-miR-423-3p, hsa-miR-148a-3p, hsa-miR-4469, hsa-miR-3157-3p, hsa-miR-4256, hsa-miR-3927-3p,
hsa-miR-4753-3p, hsa-miR-6831-5p, hsa-miR-5003-5p, hsa-miR-1277-5p, hsa-miR-484, hsa-miR-548aa, hsa-miR-192-5p, hsa-miR-567, hsa-miR-6880-5p, hsa-miR-6791-3p, hsa-miR-513a-5p, hsa-miR-4426, hsa-miR-519d-3p, hsa-miR-487a-3p, hsa-miR-573, hsa-miR-451a, hsa-miR-6857-5p, hsa-miR-107, hsa-miR-30a-5p, hsa-miR-10b-5p, hsa-miR-4290, hsa-miR-4420, hsa-miR-4301, hsa-miR-4762-5p, hsa-miR-519d-5p,
hsa-miR-935, hsa-miR-6810-5p, hsa-miR-6787-3p, hsa-miR-15a-5p, hsa-miR-199a-3p, hsa-miR-6507-5p, hsa-miR-3680-3p, hsa-miR-455-5p, hsa-miR-4689, hsa-miR-668-3p, hsa-miR-20b-5p, hsa-miR-599, hsa-miR-579-3p, hsa-miR-372-5p, hsa-miR-1825, hsa-miR-2110, hsa-miR-216b-5p, hsa-miR-6843-3p, hsa-miR-548z, hsa-miR-1200, hsa-miR-99b-5p, hsa-miR-378a-3p, hsa-miR-550a-3-5p, hsa-miR-888-5p, hsa-miR-6734-3p,
hsa-miR-4725-3p, hsa-miR-4295, hsa-miR-4430, hsa-miR-6780b-5p, hsa-miR-4714-5p, hsa-miR-4703-3p, hsa-miR-15b-5p, hsa-miR-181b-2-3p, hsa-miR-376a-5p, hsa-miR-371b-3p, hsa-miR-6869-5p, hsa-miR-454-5p, hsa-miR-424-5p, hsa-miR-519a-3p, hsa-miR-129-5p, hsa-miR-196b-5p, hsa-miR-28-5p, hsa-miR-4750-3p, hsa-miR-6516-5p, hsa-miR-6888-5p, hsa-miR-4433a-3p, hsa-miR-7111-3p, hsa-miR-103a-3p, hsa-miR-4667-3p, hsa-miR-4286,
hsa-miR-144-3p, hsa-miR-1297, hsa-miR-550a-3p, hsa-miR-181b-3p, hsa-miR-30d-3p, hsa-miR-4639-3p, hsa-miR-19b-3p, hsa-miR-199a-5p, hsa-miR-6088, hsa-miR-548ay-3p, hsa-miR-3927-5p, hsa-miR-4252, hsa-miR-765, hsa-miR-3936, hsa-miR-6781-3p, hsa-miR-877-3p, hsa-miR-128-3p, hsa-miR-6778-3p, hsa-miR-548ah-5p, hsa-miR-4723-3p, hsa-miR-1270, hsa-miR-196a-5p, hsa-miR-19a-3p, hsa-miR-211-5p, hsa-miR-450b-5p,
hsa-miR-92a-3p, hsa-miR-4768-3p, hsa-miR-6736-3p, hsa-miR-154-3p, hsa-miR-6720-5p, hsa-miR-1268a, hsa-miR-1255a, hsa-miR-6845-3p, hsa-miR-6848-3p, hsa-miR-215-5p, hsa-miR-301a-5p, hsa-miR-3666, hsa-miR-5006-3p, hsa-miR-499b-3p, hsa-miR-181b-5p, hsa-miR-769-5p, hsa-miR-548d-3p, hsa-miR-106a-5p, hsa-miR-1307-3p, hsa-miR-224-3p, hsa-miR-6773-3p, hsa-miR-133b, hsa-miR-214-3p, hsa-miR-526b-3p, hsa-miR-504-3p,
hsa-miR-18b-3p, hsa-miR-6858-5p, hsa-miR-6813-5p, hsa-miR-454-3p, hsa-miR-744-5p, hsa-miR-488-5p, hsa-miR-3152-5p, hsa-miR-3910, hsa-miR-30e-3p, hsa-miR-6840-3p, hsa-miR-329-3p, hsa-miR-27a-3p, hsa-miR-498-5p, hsa-miR-545-3p, hsa-miR-3165, hsa-miR-8061, hsa-miR-6827-3p, hsa-miR-7110-3p, hsa-miR-8080, hsa-miR-377-3p, hsa-miR-181d-5p, hsa-miR-6789-3p, hsa-miR-507, hsa-miR-216a-3p, hsa-miR-6873-3p,
hsa-miR-1244, hsa-miR-6817-3p, hsa-miR-497-5p, hsa-miR-4716-5p, hsa-miR-4755-5p, hsa-miR-5693, hsa-miR-766-5p, hsa-miR-301a-3p, hsa-miR-6086, hsa-miR-6786-3p, hsa-miR-1295b-3p, hsa-miR-455-3p, hsa-miR-550a-5p, hsa-miR-5190, hsa-miR-296-3p, hsa-miR-8071, hsa-miR-122-5p, hsa-miR-449b-3p, hsa-miR-550b-2-5p, hsa-miR-6769b-3p, hsa-miR-664b-3p, hsa-miR-29b-2-5p, hsa-miR-205-5p, hsa-miR-410-3p, hsa-miR-6846-3p,
hsa-miR-515-5p, hsa-miR-3150a-3p, hsa-miR-4770, hsa-miR-301b-3p, hsa-miR-4795-5p, hsa-miR-3150b-3p, hsa-miR-4324, hsa-miR-6515-5p, hsa-miR-660-3p, hsa-miR-324-5p, hsa-miR-1268b, hsa-miR-197-3p, hsa-miR-7113-3p, hsa-miR-7154-3p, hsa-miR-4282, hsa-miR-4261, hsa-miR-4311, hsa-miR-142-5p, hsa-miR-4638-5p, hsa-miR-548p, hsa-miR-130a-3p, hsa-miR-6894-5p, hsa-miR-4659a-3p, hsa-miR-1281, hsa-miR-495-3p,
hsa-miR-181c-5p, hsa-miR-4279, hsa-miR-216b-3p, hsa-miR-5698, hsa-miR-6862-5p, hsa-miR-3617-5p, hsa-miR-623, hsa-miR-335-5p, hsa-miR-548at-3p, hsa-miR-4708-5p, hsa-miR-3938, hsa-miR-4784, hsa-miR-4781-3p, hsa-miR-4741, hsa-miR-3614-3p, hsa-miR-27b-3p

microRNA set: RNA polymerase II CTD heptapeptide repeat kinase activity (GO:0008353)
